asymmetric synapse
Xenopus laevis, Gene Ontology annotations

A type of synapse occurring between an axon and a dendritic spine or dendritic shaft. Asymmetric synapses, the most abundant synapse type in the central nervous system, involve axons that contain predominantly spherical vesicles and contain a thickened postsynaptic density. Most or all synapses of this type are excitatory.

Identifier: GO:0032279
Synonyms: Gray's type I synapse
Parent terms: is a neuron to neuron synapse
Child terms with annotated genes: postsynaptic density (75)
Aspect: cellular component
Evidence codes: IEA electronic annotation

Genes annotated directly (1):
- gsg1.L (germ cell associated 1 L homeolog): located in, IEA

Further genes annotated to more specific terms (75):
- abhd17a.L (abhydrolase domain containing 17A L homeolog)
- abhd17a.S (abhydrolase domain containing 17A S homeolog)
- abhd17b.L (abhydrolase domain containing 17B L homeolog)
- abhd17b.S (abhydrolase domain containing 17B S homeolog)
- abhd17c.L (abhydrolase domain containing 17C L homeolog)
- abhd17c.S (abhydrolase domain containing 17C S homeolog)
- adcy8.L (adenylate cyclase 8 (brain) L homeolog)
- adcy8.S (adenylate cyclase 8 (brain) S homeolog)
- arhgap32.L (Rho GTPase activating protein 32 L homeolog)
- arhgef9.L (Cdc42 guanine nucleotide exchange factor 9 L homeolog)
- cacna1c.S (calcium channel, voltage-dependent, L type, alpha 1C subunit S homeolog)
- cdk5.L (cyclin-dependent kinase 5 L homeolog)
- dagla.L (diacylglycerol lipase, alpha L homeolog)
- dagla.S (diacylglycerol lipase, alpha S homeolog)
- dbnl.L (drebrin like L homeolog)
- dbnl.S (drebrin like S homeolog)
- dnm1.S (dynamin 1 S homeolog)
- dnm2.L (dynamin 2 L homeolog)
- dnm2.S (dynamin 2 S homeolog)
- dtnbp1.L (dystrobrevin binding protein 1 L homeolog)
- dtnbp1.S (dystrobrevin binding protein 1 S homeolog)
- elfn1.L (extracellular leucine-rich repeat and fibronectin type III domain containing 1 L homeolog)
- elfn1.S (extracellular leucine-rich repeat and fibronectin type III domain containing 1 S homeolog)
- elfn2.L (extracellular leucine-rich repeat and fibronectin type III domain containing 2 L homeolog)
- elfn2.S (extracellular leucine-rich repeat and fibronectin type III domain containing 2 S homeolog)
- eps8.L (epidermal growth factor receptor pathway substrate 8 L homeolog)
- eps8.S (epidermal growth factor receptor pathway substrate 8 S homeolog)
- fmr1.L (fragile X messenger ribonucleoprotein 1 L homeolog)
- fmr1.S (fragile X messenger ribonucleoprotein 1 S homeolog)
- gopc.L (golgi-associated PDZ and coiled-coil motif containing L homeolog)
- gopc.S (golgi-associated PDZ and coiled-coil motif containing S homeolog)
- gper1.L (G protein-coupled estrogen receptor 1 L homeolog)
- gper1.S (G protein-coupled estrogen receptor 1 S homeolog)
- gphn.L (gephyrin L homeolog)
- gphn.S (gephyrin S homeolog)
- grid2.S (glutamate receptor, ionotropic, delta 2 S homeolog)
- grin1.L (glutamate ionotropic receptor NMDA type subunit 1 L homeolog)
- grin1.S (glutamate ionotropic receptor NMDA type subunit 1 S homeolog)
- homer1.L (homer scaffold protein 1 L homeolog)
- homer1.S (homer scaffold protein 1 S homeolog)
- homer2.L (homer scaffold protein 2 L homeolog)
- homer2.S (homer scaffold protein 2 S homeolog)
- homer3.L (homer scaffold protein 3 L homeolog)
- inpp4a.L (inositol polyphosphate-4-phosphatase type I A L homeolog)
- inpp4a.S (inositol polyphosphate-4-phosphatase type I A S homeolog)
- insyn1.L (inhibitory synaptic factor 1 L homeolog)
- insyn1.S (inhibitory synaptic factor 1 S homeolog)
- iqsec3.L (IQ motif and Sec7 domain 3 L homeolog)
- iqsec3.S (IQ motif and Sec7 domain 3 S homeolog)
- klhl17.S (kelch like family member 17 S homeolog)
- lin7c.2.L (lin-7 homolog C, gene 2 L homeolog)
- lin7c.L (lin-7 homolog C L homeolog)
- lrrc7.L (leucine rich repeat containing 7 L homeolog)
- mpdz.L (multiple PDZ domain protein L homeolog)
- ncs1.L (neuronal calcium sensor 1 L homeolog)
- ncs1.S (neuronal calcium sensor 1 S homeolog)
- neurl1.L (neuralized E3 ubiquitin protein ligase 1 L homeolog)
- neurl1.S (neuralized E3 ubiquitin protein ligase 1 S homeolog)
- pick1.L (protein interacting with PRKCA 1 L homeolog)
- pick1.S (protein interacting with PRKCA 1 S homeolog)
- plppr4.L (phospholipid phosphatase related 4 L homeolog)
- plppr4.S (phospholipid phosphatase related 4 S homeolog)
- pten.L (phosphatase and tensin homolog L homeolog)
- pten.S (phosphatase and tensin homolog S homeolog)
- ptprd.L (protein tyrosine phosphatase receptor type D L homeolog)
- ptprd.S (protein tyrosine phosphatase receptor type D S homeolog)
- ptprs.S (protein tyrosine phosphatase receptor type S S homeolog)
- shank2.L (SH3 and multiple ankyrin repeat domains 2 L homeolog)
- shank2.S (SH3 and multiple ankyrin repeat domains 2 S homeolog)
- shank3.L (SH3 and multiple ankyrin repeat domains 3 L homeolog)
- shank3.S (SH3 and multiple ankyrin repeat domains 3 S homeolog)
- syndig1.L (synapse differentiation inducing 1 L homeolog)
- syndig1.S (synapse differentiation inducing 1 S homeolog)
- ube3b.S (ubiquitin protein ligase E3B S homeolog)
- zdhhc15.L (zinc finger DHHC-type containing 15 L homeolog)
